Organism: Homo sapiens
Source: Harmonizome dataset Pathway Commons Protein-Protein Interactions
Set type: interacting protein
Association: protein-protein associations from low-throughput or high-throughput protein-protein interaction data
Measurement: association by data aggregation

Genes (123):
KHK NOC3L P4HB CD2 CWC15 CMBL PRPF8 XAB2 CREBRF ISY1 EIF4A2 SNRNP27 MGA BCAS2 LRRK2 S100A6 DDX23 NUDT21 EFTUD2 PAXIP1 SNRNP40 LSM4 SNRPF WBP11 PRPF31
S100A9 COTL1 UBQLN4 UBC UBE2V2 PRPF19 USP19 SNRPE AHCYL1 PAXBP1 USP39 MAGED1 CDC5L PRPF3 ZNHIT2 SNRPD2 SYF2 BANF1 PUF60 TFIP11 PPIE SNRPG SNRPN GAR1 EWSR1
NEDD4 SF3B4 SNRNP200 FSBP CUL3 SART1 RAB5B PPIL1 EAPP CSNK2A1 SH3BGRL CRB1 DHX15 PLP2 SNU13 RUVBL1 TP53 RPL22L1 NCDN GINS4 PPP1CA CRNKL1 PPIH SMU1 TRMT10C
SNRPD1 PA2G4 TTC27 SNRPD3 KHDRBS1 CCDC12 RUVBL2 RRP8 POMP SFPQ DHX38 RBL1 TSSC4 DHX35 EP400 DDX24 SNRPA RSRC1 NAA38 PRPF4 PSMD9 PRP4K TSR2 PRPSAP1 LRRK1
PRPF6 COPRS AKNA MRM3 ZRANB2 TXNL4A C9orf78 PLRG1 SF1 TBL1XR1 DCD SYNJ1 IBTK PSMF1 GINS3 SGTA AQR RBM12 ECD SF3A2 SNRPB SNW1 AAR2

Gene list: CD2BP2
CD2 (cytoplasmic tail) binding protein 2. This gene encodes a bi-functional protein. In the cytoplasm, the encoded protein binds the cytoplasmic tail of human surface antigen CD2 via its C-terminal GYF domain, and regulate CD2-triggered T lymphocyte activation. In the nucleus, this protein is a component of the U5 small nuclear ribonucleoprotein complex and is involved in RNA splicing. A pseudogene has been identified on chromosome 7. Alternative splicing results in multiple transcript variants but their biological validity has not been determined. [provided by RefSeq, Nov 2008] (NCBI Entrez Gene Database, 10421)
Link: http://www.ncbi.nlm.nih.gov/gene/10421
